Relations of Homo sapiens CLEC18C in MSigDB transcription factor motif sets, through Pathway Commons

CLEC18C has its expression controlled by EBF2; ELK1; GATA6; HNF1A; MYC; NRF1; OR5I1; PDX1; PITX2; POU1F1; SRF; TEAD1.